Organism: Homo sapiens
Source: Harmonizome
Sets of proteins targeted by drugs by data aggregation

CSF2 (TRIVALENT INFLUENZA VACCINE)
FGFR2, FGFR3, FGFR1 (FGFR INHIBITOR DEBIO 1347)
RABEP1, COMT, SLCO1B1 (ANHYDROUS DEXTROSE)
GRPR ([D-ARG1,D-TRP7,9,LEU11]SUBSTANCE P)
HRH4, HRH1 ([3H]PYRILAMINE)
GLCCI1, CYSLTR1 (NEDOCROMIL)
SCD, SLCO1B3, SLCO1B1 (MK-8245)
NPPA (IV FLUID)
TLR7 (ISATORIBINE)
CD247, CD3E, CD3D, CD40LG, CD3G, FCGR3A (MUROMONAB-CD3)
EDNRA (BQ-123)
CXCR4 (SDF-1, 1-9[P2G] DIMER)
FAAH (BIA 10-2474)
TLR7, IFNA1, GMNN (IMIQUIMOD; An imidazoquinoline that has formula C14H16N4. (Chemical Entities of Biological Interest Ontology, CHEBI_36704))
IVL, LPL, TGM2 (RETINYL ACETATE)
NPR1 (ULARITIDE)
GPR32 ([3H]RESOLVIN D1)
TAS2R4, TAS2R1, TAS2R46, TAS2R39, TAS2R14 (L-TRP-TRP-TRP)
LTB4R2, LTB4R (BIOMED 101)
TEK (ANGIOPOIETIN-1)
TACR1 ([125I]SP (HUMAN, MOUSE, RAT))
DRD2 (ACETOPHENAZINE MALEATE)
NPC1 (CHOLESTAN-3BETA,5ALPHA,6BETA-TRIOL)
HSD11B1 (MK-0736)
GPR84, TSHR (DECANOIC ACID)
NRG1 (MONOCLONAL ANTIBODY ICR62)
TSG101 (FGI-101-1A6)
PPARG (FMOC-L-LEUCINE)
GSTP1 (CANFOSFAMIDE)
PTGDR2 (15(S)-15-METHYL-PGD2)

Collection: DGIdb Drug Targets 2026
